GO0008519 ammonium transmembrane transporter activity
Homo sapiens, miEAA, miRWalk GO mature

microRNAs (1):
- hsa-miR-148b-3p
